Organism: Homo sapiens
Source: ChEA3, GTEx co-expression library
Content: the 300 genes whose expression follows the factor's most closely across GTEx samples

Co-expressed genes (300):
GLT8D2, FKBP7, EVC, SEC31A, MON2, LTBP3, UGDH-AS1, GLG1, CHST14, TTC28, CREB3L2, SPART-AS1, P3H4, MAN2B2, EXT2, KIRREL1, TNRC6A, RUSF1, POFUT2, NR2F2-AS1, COL18A1, LINC02102, ITFG2, ZNF300, FKBP10,
RPS6KA6, ISLR, GPX8, PDGFRB, ANTXR1, TBCK, FBXW8, NPHP3, POGLUT3, PDGFC, SDC2, CDH11, TBC1D2B, FZD1, TIMP2, TBX18, TMEM263, GATAD1, ECM2, MXRA8, LEPROT, TMEM248, SLC2A10, GANAB, TCEAL9,
TCTN3, RBM43, MSC-AS1, FMOD, EDA2R, APBB2, DUBR, VGLL4, GOLGA8R, LRP6, B3GNT9, PPIP5K2, EFEMP1, PABPC5, GORAB, GLIS2, P3H3, CUL7, SCARF2, ZNF704, MAGED2, CEP120, CCDC8, SLC24A1, SIX5,
MFAP2, TXNDC15, ZSCAN23, ZNF559, PRKD1, ZNF311, ROR1, CNTLN, ZNF665, POGLUT2, ACVR1, L3HYPDH, ERLIN2, SEC63, HDX, PRRC1, FBLN5, ZNF214, DM1-AS, PRDM5, GULP1, EXT1, WDR19, VSTM4, ARPC5L,
UBE2Q2P1, STT3A, ITGBL1, ZNF354C, GLT8D1, DNM3OS, CLN5, LRP1, CTBP2, VASN, EEF1AKMT3, LINC01852, CPED1, SLC16A4, POLI, ENPP1, GPC6, SPIN3, TTC17, TRDMT1, ATP8B2, BICC1, PKD2, TRIM4, PLXNB2,
VKORC1, WTIP, MSANTD2, HFE, PLS3, UGGT2, FNDC3A, PCOLCE, SLC25A21-AS1, FN1, EFEMP2, NAGLU, GFOD3P, ETAA1, MBTPS1, IRS1, HEXA, SEC24D, ZNF454, FAT4, NPR2, RAB34, COL8A1, PDGFD, GOPC,
ZFAND1, KDELR2, CREBZF, BCAM, HYI, PRDM16, IGF1R, SLC9D1, DAP, NR2F2, PLXNA3, DNAJC10, DYNC2H1, SDF4, EPS8, NBEAL1, BAG1, IFT52, CEP290, HECTD2, COL14A1, PTCHD4, UBE2M, CHD6, EVC2,
LOXL1-AS1, PAXIP1-AS2, SNED1, TAF1, PTPRG, CPSF6, WDR11, CPLANE1, SYDE1, FNDC3B, PRRX1, WWC2, ZBED8, MIPOL1, PPIB, TWSG1, SNX18, EVA1B, LRRC17, TMSB15B, HTR1B, KMT2A, PCOLCE-AS1, LAMB2, IGFBP7,
POFUT1, LTBP1, SGCE, FKTN, LRP5, PDIA5, FKBP14, FBXO17, VIM, NXNL2, CTTN, FAM156B, LETR1, GLIS3, TMEM98, ZNF491, CACTIN-AS1, CALHM5, LTBP2, TMED4, ARHGEF17, CD276, TMEM39A, ZNF496, MED23,
HTR7P1, TMEM267, FKBP9, TRIM52, TTC14, ADGRA2, TUBA4A, OLFML2B, GDE1, BTBD19, STIMATE, SENP6, CDK15, ZNF790-AS1, CNPY4, SUMF2, PCDHGA2, CYBRD1, TRAM2, ANGPT1, CD151, NUP160, OLFML3, MRNIP, ZNF268,
P3H1, ACADL, LATS1, PCDHGB4, ZFHX3, FAM114A1, KDELR1, ZNF599, UTRN, PAWR, CRIM1, ST7, NID2, KANSL1L, ZNF512, NTF3, TBC1D8B, TRIP6, HMCES, TIA1, XPC, RBMS3, TNRC18, ZNF514, SULF1,
RCN1, PLA2R1, ITGA3, ARMCX4, NAALADL2, ZNF37A, DNAJA2, ZNF32-AS2, SHPRH, HNMT, ZNF347, KLF3-AS1, TSSC2, TVP23C, SNX33, FOXC2, ZMYM1, IRAK1BP1, ANKRD6, PCDHGA6, PXDC1, USP27X-DT, GPR176, TMEM200A, NT5E

Transcription factor: ZNF618 (zinc finger protein 618)
